PFOCR Pathways 2023
Organism: Homo sapiens
Source: Enrichr
Each entry lists genes read from a pathway figure of a published paper.

PMC7256023 F3: FH, SDHD, SDHB, SDHC, FLNB, SDHA
PMC2634914 F1: C5, C6, THRB, THRA, TCN1, ADH6, C3
PMC7236196 F7: PC, CPT2, PCX, ACSL1, ERG, EHHADH, NTS, APRT
PMC6927982 F7: MYD88, TRAF6, IRAK1, IRAK4, MALT1
PMC7473788 F4: LATS2, LATS1, TFAP2C, PARD6B, TEAD4
PMC5267352 F1: NQO1, GSTM2, GSTM1, ENTPD5, KEAP1, TKT
PMC7564205 F5: NRP1, FES, ABCB8, VCAM1, ICAM1
PMC7492291 F1: PRLR, CD4, FAS, PRL, BAX, TNF, GC
PMC7246682 F6: SMAD3, SMAD2, BMP2, MMP2, CX3CR1, MMP9, CX3CL1
PMC6734087 F3: SMAD3, SMAD2, CDH5, SMAD4, CAV1, SNAI1, HIF1A, TGFBR2
PMC6991964 F8: CXCL10, CDH5, CCL12, LTA, CCL2, TNF, EPHA2, ICAM1
PMC7997185 F5: NEK11, ATM, CDC25A, CDK1, NEK10, ATR, RAF1
PMC7098936 F1: CNP, FRS2, GRB2, FGF2, FGFR3
PMC7830067 F1: CD4, IFNG, CTLA4, TNF, MTOR, FOXP3
PMC7324530 F1: IRS1, LRP1, PLP2, PTEN, GSKIP
PMC1782589 F2: EGR1, LYN, GSK3B, MAPKAPK2, CD14, RAF1
PMC7663720 F2: BCL9, APC, WNT5A, LRP6, LRP5
PMC7226805 F1: ATG101, ULK2, ULK1, ATG14, VPS18, ATG13, ATG12
PMC7746343 F8: CDK2, ATM, CDC25A, CDK1, CDC25B, ATR, CDC25C
PMC7725927 F1: ELF3, RHEB, MAK, TSC2, TSC1, GRB2, MTOR
PMC7924631 F2: INS2, IRS1, CRTC2, IRS2, INS, FOXO1
PMC3823407 F8: SMAD3, SMAD2, IL6, GATA4, CCN2
PMC6894087 F7: RPS6, NUCLEOLIN, AKT1, AKT2, CDC42, EPS8
PMC6681663 F1: ELF4, RHEB, PTEN, TSC2, RICTOR, PDK1, MTOR
PMC8002454 F1: RHEB, TBC1D7, MLST8, TSC2, ULK1, TSC1, MTOR, BACE1
PMC7905011 F7: ATG3, ATG10, ATG7, MTOR, ATG12
PMC7466715 F3: SMAD3, SMAD2, SMAD5, SMAD1, LRP6, LRP5
PMC2575905 F1: EEF2K, IRS1, RHEB, IRS2, TSC2, TSC1, EIF4E, MTOR
PMC6397079 F7: CRP, SYK, PLP2, PLCG2, FYN, MYLK
PMC6928143 F5: ATF2, RHOA, NR1I3, GSK3A, APC, CA1, NPPA, CDC42
PMC8065760 F3: EGF, VHL, HIF1A, MTOR, EGFR
PMC7017004 F1: RPTOR, PTPN2, PTPRT, CD4, STAT3, IL6R, LIF, LIFR
PMC7352853 F6: SMAD3, SMAD2, CNN1, SMAD4, MAK, LPA
PMC7379270 F4: RELA, TRAF5, TRADD, TNF, TRAF2, NGF
PMC7788945 F1: IL22, STAT1, STAT3, IL22B, TYK2, JAK1
PMC7178546 F1: LCK, CD19, CD37, CSK, GRB2, ITK, LAT
PMC7143141 F1: NAMPT, TFAM, TSC2, MTOR, ATG12
PMC7261837 F8: MYD88, STAT3, TRAF6, MAK, JAK2
PMC7792426 F7: SMAD3, SMAD2, IGFBP6, IGFBP5, CCL20, IGFBP3, IGF1
PMC4730276 F2: MYD88, IL6, ADAM17, IL6R, EGFR
